Organism: Caenorhabditis elegans
Source: WormEnrichr library GO Molecular Function AutoRIF Predicted zscore
Set type: genes predicted for the term from their co-expression with genes already linked to it

Genes (200):
fln-2, dmd-6, unc-82, mig-15, plc-1, bug-1, W05F2.4, W06H8.6, Y64G10A.7, wdfy-3, snf-11, unc-53, daf-19, ptb-1, C29H12.6, uig-1, camt-1, M117.1, T13H5.1, exc-7, ZC190.4, ftt-2, tpa-1, fmil-1, feh-1,
ptr-5, pef-1, F11D5.1, apl-1, slo-1, F57A8.1, ptp-3, F28E10.1, lin-14, vhp-1, rpm-1, aex-3, sup-12, F43B10.1, syd-1, sma-9, magu-2, F10G8.8, egl-30, F32B5.7, deb-1, kin-36, let-526, ctbp-1, zfh-2,
unc-80, inx-1, hlb-1, jph-1, F33G12.6, egl-8, jip-1, acy-1, T14B1.1, toca-1, B0198.3, madd-2, smp-1, C35E7.4, cnb-1, rfip-1, unc-41, frm-3, ldb-1, cpna-5, F42C5.9, ttbk-7, rga-5, M02E1.1, dlk-1,
C02B10.3, dyn-1, sipa-1, egl-44, K05F1.6, gfrl-1, attf-4, unc-10, rcan-1, unc-68, unc-1, R04E5.8, atgp-1, gpb-1, pptr-1, dep-1, ZK287.1, dip-2, rsbp-1, rig-1, sup-37, tag-278, dyc-1, soc-2, unc-44,
T19C3.4, pitp-1, ptp-1, alg-1, kin-2, sad-1, ddr-2, rgs-6, saeg-1, nhr-19, unc-83, T28D6.4, lin-59, ccb-1, Y67D8C.9, mpz-1, unc-96, csnk-1, jmjd-3.1, plx-2, svh-5, Y54G2A.26, dnbp-1, zag-1, kin-29,
gar-3, W03G11.4, clip-1, hlh-30, gsa-1, vab-3, rgs-1, gid-2, sem-4, klc-2, syd-2, che-3, C17H11.6, unc-49, dsh-1, nrx-1, abts-3, pes-4, hif-1, grk-1, unc-73, T23F2.2, nlr-1, frm-1, nep-21,
spv-1, unc-103, tax-6, exc-5, spc-1, unc-18, pac-1, unc-43, eat-16, acy-3, F53A10.2, nhr-1, asd-2, shn-1, unc-36, iff-2, unc-13, kin-20, tmc-2, bam-2, zfp-1, pry-1, unc-16, nep-26, F54E4.3,
K09F5.6, Y47A7.2, frm-7, hda-4, unc-9, mvk-1, unc-70, pqn-18, gbb-1, dys-1, egl-19, C11E4.6, unc-2, miz-1, arrd-25, rig-3, Y97E10AR.1, F26F12.3, C34F6.10, H10E21.5, nhr-3, pkc-1, sek-1, nlg-1, scd-1

Gene list: JUN kinase binding (GO:0008432)
